TG(18:3(9Z,12Z,15Z)/16:0/20:4(8Z,11Z,14Z,17Z))
Homo sapiens, Harmonizome dataset HMDB Metabolites of Enzymes

Link: http://www.hmdb.ca/metabolites/HMDB55164
Set type: metabolite
Association: protein-metabolite associations by manual literature curation
Measurement: association by literature curation

Genes (34):
- APOA1 (apolipoprotein A1)
- APOA4 (apolipoprotein A4)
- APOA5 (apolipoprotein A5)
- APOB (apolipoprotein B)
- APOC3 (apolipoprotein C3)
- APOE (apolipoprotein E)
- CD36 (CD36 molecule (CD36 blood group))
- CEL (carboxyl ester lipase)
- CES1 (carboxylesterase 1)
- CETP (cholesteryl ester transfer protein)
- CPT1A (carnitine palmitoyltransferase 1A)
- CPT1B (carnitine palmitoyltransferase 1B)
- CPT2 (carnitine palmitoyltransferase 2)
- DGAT1 (diacylglycerol O-acyltransferase 1)
- DGAT2 (diacylglycerol O-acyltransferase 2)
- LIPA (lipase A, lysosomal acid type)
- LIPC (lipase C, hepatic type)
- LIPE (lipase E, hormone sensitive type)
- LIPF (lipase F, gastric type)
- LIPG (lipase G, endothelial type)
- LPL (lipoprotein lipase)
- MGLL (monoglyceride lipase)
- MOGAT1 (monoacylglycerol O-acyltransferase 1)
- MOGAT2 (monoacylglycerol O-acyltransferase 2)
- MOGAT3 (monoacylglycerol O-acyltransferase 3)
- MTTP (microsomal triglyceride transfer protein)
- P4HB (prolyl 4-hydroxylase subunit beta)
- PLB1 (phospholipase B1)
- PNLIP (pancreatic lipase)
- PNLIPRP1 (pancreatic lipase related protein 1)
- PNLIPRP2 (pancreatic lipase related protein 2 (gene/pseudogene))
- PNPLA3 (patatin like domain 3, 1-acylglycerol-3-phosphate O-acyltransferase)
- PNPLA4 (patatin like domain 4, phospholipase and triacylglycerol lipase)
- SLC27A1 (solute carrier family 27 member 1)
